muscle alpha-actinin binding
Canis lupus familiaris, Gene Ontology annotations

Binding to muscle isoforms of actinin. Muscle alpha-actinin isoforms are found in skeletal and cardiac muscle and are localized to the Z-disc.

Identifier: GO:0051371
Parent terms: is a alpha-actinin binding
Aspect: molecular function
Evidence codes: IBA biological aspect of ancestor; IEA electronic annotation

Genes annotated directly: enables, IEA (8):
- MYPN (myopalladin)
- NRAP (nebulin related anchoring protein)
- PDLIM3 (PDZ and LIM domain 3)
- PDLIM4 (PDZ and LIM domain 4)
- PDLIM5 (PDZ and LIM domain 5)
- PKD2 (polycystin 2, transient receptor potential cation channel)
- SYNPO2 (synaptopodin 2)
- TTN (titin)

Genes annotated directly: enables, IBA; IEA (6):
LDB3, A0A8I3QB47, PKD2L1, DBN1, PDLIM1, PDLIM2
